Organism: Mus musculus
Source: Rat Genome Database disease ontology annotations
Evidence codes: IAGP association of genotype and phenotype; ISO sequence orthology

Genes annotated directly (1):
- Serpina6 (serine (or cysteine) peptidase inhibitor, clade A, member 6): IAGP from MouseDO; ISO from CTD; ISO from OMIM; 1 more

Disease: corticosteroid-binding globulin deficiency
An adrenal gland disease characterized by decreased levels of serum corticosteroid-binding globulin and cortisol, and in some cases hypo- or hypertension, and muscle fatigue that has material basis in heterozygous or homozygous mutation in the SERPINA6 gene on chromosome 14q32.
Identifier: DOID:0090030
Synonyms: CBG deficiency; Transcortin Deficiency
Parent terms: is a monogenic disease; is a Fatigue; is a adrenal gland disease
